# Paralysed

Organism: Homo sapiens
Source: Enrichr library DisGeNET
Set type: genes associated with a disease
Resource: https://www.disgenet.org

Genes (55):
ALOX12B ALOXE3 ALS2 ANG APP ATP7A ATXN2 BCHE C9orf72 CCNF CFAP410 CHCHD10 CHMP2B CHRND DAO DCTN1 EPHA4 ERBB4 FIG4 FUS GLE1 GM2A HNRNPA1 INS MATR3
MOG NEFH NEK1 OPTN PDCD10 PFN1 PMP22 POLG PON1 PON2 PON3 PPARGC1A PRPH ROBO3 SIRT1 SLC12A3 SLC25A19 SLC2A1 SOD1 SQSTM1 TAF15 TARDBP TBK1 TREM2 TRPM7
UBQLN2 UNC13A UNC45B VAPB VCP
